# Juvenile polyposis syndrome

Organism: Homo sapiens
Source: Enrichr library Rare Diseases GeneRIF ARCHS4 Predictions
Set type: genes associated with a disease
Resource: https://www.ncbi.nlm.nih.gov/gene/about-generif

Genes (200):
MAN2B1, SQOR, IL6, IER3, SH3PXD2A, TMEM51, AMPD3, RELB, ADORA2A, GNS, FOLR2, TRIP10, STAB1, LHFPL2, ITGAV, ZNF710, NECTIN2, TNFAIP2, GPR132, FNIP2, TNKS2, MMP9, LILRB4, CYP27B1, METRNL,
TRAF1, WDFY3, MAP3K2, FLNA, ARHGEF11, ZDHHC5, HELZ2, DOT1L, CTNNB1, MAFB, MAPKAPK2, LAMC1, IRAK2, NOTCH2, KDM7A, SGMS2, AFF4, PPP1R15B, AP5B1, SRC, ARHGEF2, CD68, CTSB, SBNO2, EPG5,
GAA, IL10, TICAM1, N4BP1, SPSB1, RNF145, CPD, CLCF1, PFKFB3, PLXND1, CEMIP2, MMP14, TLR4, RAB7B, MYH9, CSF3, FFAR3, TLN1, LILRB2, IL1B, PPARD, CCR5, RNF169, TNFRSF1B, IGF2R,
FOSL2, DENND5A, DRAM1, LACTB, USP12, GRN, TRIM25, CD163, TIPARP, CEBPB, ATP13A3, C1QC, PIM3, TLR2, TM9SF3, SMCR8, MICALL1, MACF1, LATS2, ACSL1, GRAMD1A, ABTB2, NINJ1, SH3PXD2B, SNX18,
B4GALT5, SOD2, PDGFB, SLK, PCNX1, MYO1E, EMILIN2, CYP1B1, IL1RN, MMP19, SAMD4A, DSE, EHD1, HEXB, LILRB5, ITPKC, NAGLU, SIGLEC1, NAMPT, SOCS3, IL27, SLC2A6, CYFIP1, RAPGEF1, CXCL3,
PLEKHM2, NIPAL4, PI4K2A, ABCC1, NFKB1, MGAT1, PLAUR, TJP2, PILRA, SMURF1, MOB3C, FCGRT, RIN2, CXCL8, PIK3R5, FTL, DUSP5, SLAMF7, SPHK1, FNDC3B, CHPF2, SIRPA, BCL3, KIF13A, EHD4,
ETV3, MSC, TNF, KCTD12, SNX33, TJP1, FMNL3, MED13, SMAD6, HIPK3, IFNGR2, IL13RA1, CTSZ, TNIP1, ARHGAP31, CCRL2, EP300, ZC3H12A, PALM2AKAP2, SERPINB2, NFKB2, PLEKHO2, FURIN, ZFYVE26, MYO9B,
SNX9, SUSD6, ACOD1, LGMN, BACH1, FUCA1, KPNA4, LAMP1, FLVCR2, C1QA, CD274, ITPRIPL2, ICAM1, TRIP12, ZNRF2, SRXN1, SLC15A3, RNF19B, SLC43A2, TMEM127, CFLAR, GPR84, SP1, RNASE1, SLC16A3
